formation of translation preinitiation complex
Danio rerio, Gene Ontology annotations

The joining of the small ribosomal subunit, ternary complex, and mRNA.

Identifier: GO:0001731
Synonyms: formation of translation pre-initiation complex; translation preinitiation complex assembly
Parent terms: is a protein-RNA complex assembly; part of cytoplasmic translational initiation
Aspect: biological process
Evidence codes: IBA biological aspect of ancestor

Genes annotated directly (1):
- eif2s3 (eukaryotic translation initiation factor 2 subunit gamma): involved in, IBA
